JIMT1 (part 2 of 2)
Homo sapiens, Harmonizome dataset CCLE Cell Line Gene CNV Profiles

Set type: cell line
Association: gene-cell line associations by copy number variation of gene across cell lines
Measurement: copy number variation by microarray

High copy number, continued:
NECAB2, ADAD2, TMEM108, CHL1, SDR42E1, MPHOSPH6, LOC400558, LINC00304, ACSF3, CNTN4, POFUT3, LINC01115, SOX11, CEBPB, MAK16, EDN3, TTI2, LINC01249, C11orf91, CD59, CDH26, PTPN1, ATP2C2, TRMT2B, MLYCD,
LOC100506384, PXDN, LINC01270, MIR4533, UTP18, KIDINS220, FBXO3, ATP9A, CSTF3, SLC38A8, SALL4, SLC22A31, CDH15, ASAP2, MBTD1, DPRXP4, ADAP2, LIPI, TMEM132E, TMEM132E-DT, SPATA2L, MIR4719, IRF8, NBAS, ARL13A,
ZNF831, ZNF778, MIR4720, SUZ12, SH3GL1P2, TMEM98, PPP1R3D, FAM217B, PHACTR3, SYCP2, TCAF1, NELFCD, SLMO2-ATP5E, PRELID3B, TMEM35A, TUBB1, CTSZ, ATP5F1E, TPO, HSPA13, GAN, CTAGE6, SH3GL1P1, ALLC, MIR4733,
RNF135, ANKRD20A11P, KIAA1549L, MYT1L-AS1, DDX1, NRIP1, MIR193A, MIR4725, MIR365B, SPACA3, CHMP1A, SPATA33, CDK10, CENPN, ATMIN, C16orf46, GCSH, CAPRIN1, NAT10, TBC1D29P, ERC1, NASP, CCDC17, GCNT7, RTF2,
FAM209B, FAM209A, RPS15AP10, GPBP1L1, ARGFXP2, MMACHC, PRDX1, CCDC163, SEC24B-AS1, AURKA, CASS4, CSTF1, MIMS2, RNASEH1-DT, RPS7, COLEC11, CAT, SYK, NUDT7, MLLT10P1, MYT1L, ABCC13, NFATC2, MIR3194

Low copy number (1413):
ZNF830, KRT38, GABRB1, MYO3B, H19, APBA1, WNT2B, LIG3, CTNND2, GALNT18, HSD3BP4, FGF9, MIR675, MRPL23-AS1, CCT6B, UGT1A1, LINC00511, CDK6, GYG2, ABCA8, LINC00424, CMYA5, TENT2, ITGA2B, TIMP3,
KRTAP5-AS1, KRTAP5-4, KRTAP5-1, KRTAP5-2, DUSP8, CTSD, IFITM10, KRTAP5-5, FAM99B, KRTAP5-6, LYPD1, LOC255654, TFB2M, CNST, LOC100289656, FAM151B, MTRNR2L2, ANKRD34B, DHFR, ZFYVE16, LOC644936, NSMCE3, SPZ1, HERC2P9, RNU6-67P,
RPS23, TJP1, CRHBP, AGGF1, ZBED3, SNORA47, BHMT, BHMT2, DMGDH, MIR5003, OTP, S100Z, F2R, NCRUPAR, JMY, MSH3, ABCA5, MIR4524B, MIR4524A, ABCA6, ABCA9, MAP2K6, ABCA10, KCNJ2-AS1, KCNJ16,
THBS4, LYVE1, RNF141, ZBED5, SNORD97, EIF4G2, ZBED5-AS1, UBTF, GRN, TMUB2, SLC25A39, RUNDC3A, ATXN7L3, FAM171A2, HROB, ASB16-AS1, ASB16, KCNJ2, ARF2P, LINC02210, CCDC43, MEIOC, EFTUD2, FZD2, ADAM11,
HIGD1B, ARHGAP27, GJC1, KIF18B, GPATCH8, FMNL1, SPATA32, MAP3K14-AS1, C1QL1, GFAP, DNAAF19, MAP3K14, HEXIM1, HEXIM2, SLC4A1, TNNT3, MIR4298, SYT8, TNNI2, LSP1, KRTAP5-3, CXXC5, KRTAP9-9, KRTAP9-4, KRTAP4-7,
KRTAP9-2, KRTAP1-5, KRTAP3-2, KRTAP3-3, KRT40, KRTAP3-1, KRT222, SMARCE1, KRT10, KRT28, KRT27, KRT39, KRT23, KRT20, KRT26, KRT25, KRT10-AS1, KRTAP4-9, KRTAP4-1, KRTAP4-3, KRTAP4-2, KRTAP4-5, KRTAP4-4, KRTAP4-6, KRTAP17-1,
KRTAP16-1, KRT34, KRT37, KRT31, LOC100505782, CYB5R2, OR10A6, RIC3, OR5P3, NLRP10, GJA3, WDR41, UGT1A8, UGT1A9, UGT1A4, UGT1A5, UGT1A6, UGT1A7, UGT1A3, UGT1A10, SYT6, GRID1-AS1, TRAF3, DCTD, WASF3,
NGEF, COX8C, LYSET, MOAP1, UBR7, GON7, BTBD7, CHGA, GOLGA5, ITPK1-AS1, LINC00239, PPP2R5C, FAM99A, ANKRD9, MIR4309, MOK, ZNF839, CINP, TECPR2, WHAMMP2, ZCCHC9, HOMER1, ATP6AP1L, SCARNA18, MIR3977,
TMEM167A, SCAMP1, CLRN2, CD38, ZBED11, TAPT1, FGFBP2, FGFBP1, TAPT1-AS1, DCAF16, MED28, BST1, NCAPG, LAP3, F2RL2, TBCA, F2RL1, RD3L, ATP5MJ, TRMT61A, SPATA42, CKB, BAG5, FNDC7, ZFYVE21,
GPSM2, MIR4710, VESTAR, INF2, LINC00605, ADSS1, ZBTB42, AKT1, SIVA1, CIMAP3, CEPT1, DRAM2, GPR61, GNAT2, MIR197, TNFAIP2, XRCC3, KLC1, SYPL2, AMPD2, CYB561D1, ATXN7L2, COA8, C14orf180, TMEM179,
EIF5, SNORA28, GNAI3, SCARNA2, LRIF1, TMEM167B, CD53, PSMA5, TAF13, CELSR2, PSRC1, SARS1, MYBPHL, UBL4B, SLC6A17, ALX3, GSTM3, EPS8L3, GSTM5, KCNA3, KCNA2, C11orf58, PIK3C2A, OR7E14P, RPS13,
MTX3, WDR77, OVGP1, C1orf162, ATP5PB, RAP1A, LINC01160, DDX20, INKA2-AS1, GSTM4, ENC1, GCNT4, GFM2, NSA2, HEXB, POLK, CSNK2A3, CTR9, OR10A3, FAM184B, CCR7, SNORA3A, RPL27A, SNORA3B, TRIM66,
WEE1, TMEM9B, SCUBE2, KRT8P41, NRIP3, AKIP1, MIR5691, ZNF143, C11orf16, SNORA23, LOC644656, ASCL3, LOC440028, IPO7, SWAP70, SBF2-AS1, CCDC196, ACBD4, KRTAP9-8, KRTAP1-3, MAPT-IT1, MRGPRG, MRGPRE, MRGPRG-AS1, CARS1,
TSPAN32, ASCL2, C11orf21, TRPM5, CD81, TSSC4, ZNF195, OR7E12P, KCNQ1DN, SLC67A1-AS, SLC67A1, DBF4B, CDKN1C, PHLDA2, SNORA54, MIR4687, NUP98, RHOG, PGAP2, PLEKHM1, MARK3, MRPL23, TRIM6, TRIM6-TRIM34, TRIM5,
TRIM34, PPP1R13B-DT, CCDC200, TMEM106A, NBR1, RBM15, NBR2, PROK1, LAMTOR5, SLC16A4, CYMP, KCNA10, ARL4D, PTGES3L, IFI35, AARSD1, RND2, PTGES3L-AARSD1, VAT1, RPL27, G6PC1, MIR2117, KIF26A, ASPG, MIR203A,
MIR203B, TDRD9, KRT24, KRT12, KRTAP4-8, KRTAP4-12, KRTAP9-1, KRT33A, RUMY2, H2BP1, FCGR1BP, CNTD1, VPS25, WNK4, LINC00671, COA3, AOC2, BECN1, RAMP2-AS1, AOC3, AOC4P, RAMP2, HSD17B1, PSME3, NAGLU,
CNTNAP1, PLEKHH3, CCR10, TUBG2, PSMC3IP, COASY, MLX, TUBG1, EZH1, NLRP14, OVCH2, RBMXL2, ZNF214, OR10A2, OR10A4, OR2D2, OR2D3, EIF3F, EIF1, GAST, HAP1, KRT32, KRT35, KRT19, KRT15,
KRT13, KRT36, KRT17, KRT14, KRT42P, FKBP10, KRT16, JUP, P3H4, KRT9, NT5C3B, ODAD4, KLHL10, NKIRAS2, DNAJC7, CNP, KLHL11, ZNF385C, MIR1247, DIO3, DIO3OS, GJB6, GJB2, SPATA7, PTPN21,
ZC3H14, CALM1, TC2N, GPR68, TDP1, PPP4R3A, CATSPERB, LINC00673, ABCC8, ELFN2, SYNE3, TCL6, GLRX5, TCL1B, TCL1A, SCARNA13, SNHG10, GSKIP, NDUFB1, CPSF2, ATXN3, PAPOLA, AK7, SERPINA4, SERPINA5,
SERPINA13P, DICER1, MIR3173, SERPINA12, ATG2B, CCDC197, SERPINA3, SERPINA9, IFI27, PPP4R4, FAM181A, SERPINA10, SERPINA11, IFI27L1, IFI27L2, SERPINA1, FAM181A-AS1, DDX24, OTUB2, LGMN, FLRT2, TOLLIP-DT, MUC2, TOLLIP, HRAS,
RASSF7, LRRC56, LMNTD2, CEND1, PIDD1, SLC25A22, RPLP2, POLR2L, SNORA52, TSPAN4, MUC6, EPS8L2, LOC171391, CHID1, GATD1, WDR20, HSP90AA1, RNH1, SIGIRR, PKP3, PTDSS2, NLRP6, PGGHG, MIR210, MIR210HG,
IFITM5, LOC143666, TMEM161B-DT, IFITM2, IFITM3, IFITM1, NBPF22P, CCNH, SNORD138, COX7C, XRCC4, LHFPL2, QDPR, CEP170B, PLD4, AHNAK2, MIR4299, ZBED3-AS1, SMIM20, ANAPC4, SOD3, DHX15, MIR573, SEPSECS, PI4K2B,
SEPSECS-DT, MIR9-2, MIR9-2HG, STRIP1, CHI3L2, DENND2D, EXOC3L4, AMIGO1, PPP1R13B, SORT1, CFAP276, CSF1, AHCYL1, ELAPOR1, STXBP3, HAPLN1, MIR4256, TSSC2, NUCB2, CTTNBP2NL, NCR3LG1, PGBP, FAM169A, IRAG1-AS1, POC5,
HMGCR, KCNJ3, MIS18BP1, TTC8, RRP7BP, SERHL2, SLC34A2, NSUN7, TMEM33, BEND4, SLC30A9, DCAF4L1, PHOX2B, UCHL1, SHISA3, DCAKD, NMT1, MIR4801, PTTG2, CHRNA9, PDS5A, LOC401127, LOC344967, LIAS, MIR4802,
UGDH, KLF3-AS1, KLF3, TLR10, TLR6, MIR574, WDR19, KCNQ1OT1, RPL9, KLHL5, RFC1, FAM114A1, PGM2, KLB, TH, INS, MIR4686, WIPF2, RAPGEFL1, OR51I1, OR51B4, OR52B6, OR51B6, OR51B2, OR51M1,
UBQLN3, UBQLNL, OR52H1, OR52D1, ART1, OR52B4, RRM1, CHRNA10, NAP1L4, LOC100506082, TRIM21, OR52K1, OR51E1, OR51F1, OR51D1, TRIM68, OR51E2, OR52I2, OR52I1, OR51I2, CCKBR, OR10A5, GVINP1, MRPL17, OR2AG2,
OR6A2, OR2AG1, SMPD1, APBB1, CAVIN3, CNGA4, OR56A1, OR56A4, CRSP8P, OR52N4, OR56B1, HSD3B1, HSD3B2, LINC02914, LINC01550, EML1, MIR409, MIR485, MIR154, MIR345, MIR134, MIR410, MIR668, MIR369, MIR541,
MIR412, MIR496, MIR382, MIR323B, MIR656, MIR655, MIR487A, MIR377, SLC25A29, SLC25A47, MIR1185-2, MIR376A2, MIR376A1, MIR1193, MIR376C, MIR376B, MIR379, SNORD114-31, SNORD114-30, SNORD114-1, SNORD114-6, SNORD114-5, SNORD114-4, MIR494, MIR337,
MIR136, MIR665, MIR889, MIR411, SNORD114-14, MIR539, MIR493, MIR495, MIR300, MIR381, MIR380, MIR2392, MIR654, MIR543, MIR1185-1, MIR487B, SNORD114-27, SNORD114-28, SNORD114-29, MIR299, MIR433, MIR432, MIR431, SNORD113-9, SNORD113-4,
SNORD113-5, SNORD113-6, SNORD113-7, RTL1, SNORD114-8, MIR127, SNORD114-9, SNORD114-3, SNORD114-2, SNORD114-7, SNORD114-19, SNORD114-18, SNORD114-13, SNORD114-12, SNORD114-11, SNORD114-10, SNORD114-17, SNORD114-16, SNORD114-15, SNORD113-1, MEG8, SNORD113-2, RUNDC1, DLK1, BEGAIN,
KRTAP4-11, MIR320B1, MAB21L3, ATP1A1, ATP1A1-AS1, GHDC, MIR5010, RETREG3, LINC00974, HCRT, KCNH4, HSPB9, KAT2A, RAB5C, ACLY, DHX58, DGLUCY, SNORA11B, LINC01148, PSMC1, SERPINA6, TRIP11, DKK3, MUC5B, CD151,
CRACR2B, PNPLA2, SCT, IRF7, DRD4, CDHR5, TMEM80, AP2A2, RCOR1, PHRF1, MIR4275, ACOT12, TALDO1, RASGRF2, MIR4280, RASA1, SLC24A4, LIAT1, RPS6KA5, SSBP2, GARIN2, CRIP1, CRIP2, TEDC1, BTBD6,
PACS2, MTA1, GPR132, TEX22, CDCA4, TMEM121, CLBA1, VTCN1, TRIM45, MAN1A2, MIR942, TTF2, RBPJ, SEL1L3, ZCCHC4, TBC1D19, AMN, INKA2, CHIA, SLIT2-IT1, MIR218-1, B4GALNT4, DCHS1, TPP1, RRP8,
ILK, TAF10, FOXN3-AS2, HISLA, NRAS, CSDE1, SIKE1, NHLH2, SLC22A15, ZMYM2, BCAS2, DENND2C, DENND5A, STK33, RHOH, CCKAR, RELL1, ARAP2, TAFA3, RHOC, MOV10, PPM1J, CAPZA1, BCL2L15, PTPN22,
AP4B1-AS1, PHTF1, AKR7A2P1, LOC643441, SLC16A1, TLR1, RSBN1, C11orf40, TPST1, IGF2, INS-IGF2, MIR483, IGF2-AS, MSL1, CASC3, HBE1, HBB, HBBP1, HBD, OR51Q1, OR52A1, OR52A5, EVL, DEGS2, OR52J3,
OR52E2, MMP26, OR51L1, ART5, MAPT-AS1, OR52M1, SPPL2C, OR52K2, LOC644172, OR51T1, OR51S1, OR51F2, OR51G2, OR51G1, OR52R1, OR56B4, C11orf42, FHIP1B, OR52B2, OR52W1, TRIM3, TIMM10B, ARFIP2, NUDT14, JAG2,
HAO2, WARS2, TBX15, YY1, SETD3, HHIPL1, WARS1, MIR770, MEG3, MIR1197, SNORD114-20, MIR323A, MIR758, SNORD114-22, SNORD114-23, SNORD114-21, SNORD114-26, SNORD114-24, SNORD114-25, MIR329-2, MIR329-1, LINC00523, UBE2D2, WDR25, CETN3,
MIR3660, SMIM14, UGDH-AS1, CD2, CD58, STAT5B, ATP6V0A1, CAVIN1, STAT3, TUB, USP47, CMAS, NRDE2, AVEN, GSC, TMEM161B, RCAN2, BRSK2, DEAF1, REDIC1, ABCD2, KIF21A, ANO9, MEF2C, PACRGL,
PDCD6IPP2, GOLGA6L7, UBE2MP1, RFLNB, STIM2, OCIAD2, FAM20A, BRF1, PTGFRN, LOC440600, KCNC4, TRIM33, KRTAP1-1, CDC42BPB, SOX6, LINC00642, ADORA3, CERT1, ANKRD31, NDUFS6, SYCP1, TSHB, TSPAN2, GPR65, FOXN3-AS1,
AMPD1, VANGL1, HIPK1, PLEKHA7, NIPAL1, KCNK13, COMMD8, ZNF697, YIPF7, GUF1, ADAM30, NBPF7P, REG4, NOTCH2, TRIM22, KRTAP9-3, DCLRE1B, AP4B1, ST7L, CSRP1, RNA5SP411, CYP46A1, OR51V1, HBG1, MAPT,
LINC02167, HPX, AP3B1, IRX4, NWD2, LINC00910, MEG9, LOC100505912, POLR3G, MBLAC2, UBE2K, KRT33B, SYT9, STAT5A, EMBP1, LMO1, VRK1, EML5, HERC2, FRMPD4, PRIMA1, DICER1-AS1, C14orf132, UNC79, PPIL2,
LRRK2, SLC10A4, DAB1, FRYL, LCORL, OCIAD1, CCDC149, ADAM28, CLCC1, GBA3, SLAIN2, SERINC5, CCNK, CCDC85C, ZNF215, CASQ2, NFXL1, CNGA1, ATP10D, LINC00622, PHGDH, GNPDA2, SPAG17, MAGI3, TENT5C,
GDAP2, WDR3, N4BP2, GPHN, OR52L1, MBP, LOC100130700, LYSMD3, PPFIBP2, LOC283914, OLFML1, PPP2R2C, APBB2, LOC146481, CD101, CKMT2, EDIL3, DOC2B, BET1L, CIMAP1A, RIC8A, GABRA4, SIRT3, PSMD13, LGI2,
DNHD1, NGF, OLFML3, CORIN, IRAG1, PLCD3, NR2F1-AS1, MIR320C2, CNTN1, PGCKA1, GALC, HMGB2, SAP30, SCRG1, BDKRB2, TMEM156, ARRDC3-AS1, ARRDC3, ADGRA3, GABRG1, GABRA2, CWH43, CKMT2-AS1, CHIAP2, PPARGC1A,
KCND3, ITPK1, COX7B2, EFCAB11, APBA2, KRTAP2-2, ATP8A1, HRH4, IMPACT, OSBPL1A, HMGCS2, HBG2, RMST, DENND2B, KRTAP2-3, ZAR1, LOC389247, ING2, LOC100129345, MICAL2, PCDH7, MYH8, MYH13, DYNC1H1, FBLN5,
ASB2, RBM47, TUNAR, WWC2-AS2, CIBAR1P2, WWC2, CLDN22, CLDN24, SS18, PSMA8, PDE8B, KCNIP4-IT1, CFAP97, HCCS, MSL3, TMEM41B, WDR47, EIF1AX, RPS6KA3, SCARNA9L, MIR23C, MAP7D2, PDHA1, CASP3, LRIG2,
CDKN2AIP, KRTAP2-4, RWDD4, TRAPPC11, PHKA2-AS1, PHKA2, STIM1, KCNK10, MOSPD2, FANCB, BDKRB1, SYN3, LDB2, PROM1, CLMN, KCNJ11, TBC1D1, SLC25A4, LRP2BP, ANKRD37, PRIMPOL, TXK, AMELX, MIR4276, CEP44,
BRCA1, LOC729609, GRXCR1, VCAN, CENPU, FAM9C, TRPC2, HAND2, HAND2-AS1, GALNT7, RS1, CDKL5, BEND2, SCML1, RBBP7, TXLNG, AQP4, PCAT18, GEMIN8, LINC01203, ATXN3L, GS1-600G8.3, UFSP2, CFAP96, CCDC110,
VPS53, ADGRV1, SNX25, LOC728175, AKNAD1, OR5E1P, GLRA3, LOC283299, LINC01093, SLED1, MIR3945, LOC731424, FBXO8, CRHR1, BCLAF3, HPGD, TMSB4X, TLR7, ESPNP, MIR548AX, S100G, CA5B, INE2, ZRSR2, TAF4B,
PDZRN4, EGFL6, TRAPPC2, RAB9A, PDLIM3, GSTM2, LIMCH1, STOX2, SCML2, RAI2, PPEF1, MIR4768, SYAP1, AP1S2, CA5BP1, BMX, AQP4-AS1, LRBA, GLRA2, GPR39, TCEANC, OFD1, LOC729950, KRTAP2-1, SLIT2,
LRRC37A4P, OSBPL5, RPS6KA2, NHS, REPS2, GRPR, CLTRN, ACE2, SLC25A52, B4GALT6, CCDC88C, OCA2, ASB11, SBF2, PUDP, HELT, NCKAP5, MIR302F, DSC2, DSC1, IQGAP2, TRAPPC8, RNF125, RNF138, CTPS2,
PRB2, VEGFD, PIGA, TTR, KCTD1, GRID1, MGAM, DSC3, LOC100652770, SPCS3, LEPROTL1, MEP1B, DTHD1, GPM6B, LOC653486, LOC100506388, LOC100288814, KCTD8, DSG1, DSG2, ACSL1, WBP11P1, SLC2A13, ZNF271P, ZNF24,
ZNF396, INO80C, DSG4, DSG3, SH3KBP1, MIR3975, MIR187, C18ORF21, ZNF521, VEGFC, ADGRG2, KLHL14, IGSF3, NRG3, CDH2, MAPRE2, IRF2, MAP3K15, GALNT1, SLC39A6, ELP2, CHST9, FOXN3, DTNA, ADAM29,
ASB9, GPR143, KLKB1, FLJ38576, CYP4V2, GAS7, TPTE2, OR5P2, AGA, TPGS2, MIR4318, NOL4, LOC100131655, ENPP6, TLR3, LINC00908, KC6, MTNR1A, WDR17, ZMYM5, ELK2AP, ZNF397, ZSCAN30, SGCZ, KCNQ1,
ATG7, GALR1, VCX3A, GPM6A, PIK3C3, ASXL3, PCDH9, SORBS2, F11, ZNF236, SYT4, MIR5583-2, MIR5583-1, KIAA1328, TLR8-AS1, TLR8, MIR4770, RIN3, PSTPIP2, SLC14A1, RYR3, F11-AS1, MPHOSPH8, ZNF516, CCDC178,
OR51A7, MIR4319, EPG5, SIGLEC15, RAI14, HAUS1, TEC, ATP5F1A, ARK2N, HDHD2, PSPC1, MID1, MOB2, ELOA3BP, ELOA2, ELOA3DP, ELOA3P, MIR4743, ZFP42, MOCOS, NBPF10, MIR4457, CLPTM1L, MGC45800, INPP4B,
SLC6A3, SNORD58A, SNORD58C, SNORD58B, RPL17, MIR1539, C18orf32, RPL17-C18orf32, IER3IP1, WWC3, TRIML2, ZBTB7C, ARK2C
